Organism: Macaca mulatta
Source: Gene Ontology annotations
Aspect: biological process
Evidence codes: IBA biological aspect of ancestor; IEA electronic annotation

Genes annotated directly (1):
- SPATA2 (spermatogenesis associated 2): involved in, IBA; IEA

Genes annotated directly: involved in, IEA (4):
- BIRC2 (baculoviral IAP repeat containing 2)
- BIRC3 (baculoviral IAP repeat containing 3)
- CYLD (CYLD lysine 63 deubiquitinase)
- RIPK1 (receptor interacting serine/threonine kinase 1)

Further genes annotated to more specific terms (11):
SLC25A4, MAP3K7, ADCY4, ADPRS, RIPK3, CASP8, YBX3, BOK, MUTYH, PELI1, CASP6

GO term: regulation of necroptotic process
Any process that modulates the rate, frequency or extent of a necroptotic process, a necrotic cell death process that results from the activation of endogenous cellular processes, such as signaling involving death domain receptors or Toll-like receptors.
Identifier: GO:0060544
Parent terms: is a regulation of programmed necrotic cell death
Regulates: regulates necroptotic process
Child terms with annotated genes: positive regulation of necroptotic process (4); negative regulation of necroptotic process (11)
